# autosomal recessive nonsyndromic deafness 57

Organism: Rattus norvegicus
Source: Rat Genome Database disease ontology annotations
Evidence codes: ISO sequence orthology

An autosomal recessive nonsyndromic deafness characterized by symmetric bilateral moderate to severe hearing loss that has material basis in homozygous or compound heterozygous mutation in the PDZD7 gene on chromosome 10q24.31.

Genes annotated directly (1):
- Pdzd7 (PDZ domain containing 7): ISO from OMIM; ISO from ClinVar PMID:20440071

Identifier: DOID:0111635
Synonyms: autosomal recessive deafness-57; DFNB57; HEARING LOSS, AUTOSOMAL RECESSIVE 57
Parent terms: is a autosomal recessive nonsyndromic deafness
